Compound: PD230503
Species: Homo sapiens
Database: Probes & Drugs

Targets (8):
- AMPC: biochemical pActivity 4.0
- HSF1 (heat shock transcription factor 1): cellular pActivity 4.57
- KDM4E (lysine demethylase 4E): biochemical pActivity 4.9
- MITF (melanocyte inducing transcription factor): cellular pActivity 5.38
- NPC1 (NPC intracellular cholesterol transporter 1): biochemical pActivity 6.6
- PKM (pyruvate kinase M1/2): biochemical pActivity 5.2
- RAB9A (RAB9A, member RAS oncogene family): biochemical pActivity 7.05
- TP53 (tumor protein p53): biochemical pActivity 5.7
